neuronal ceroid lipofuscinosis 5
Homo sapiens, DISEASES (Jensen lab), knowledge channel; confidence from 1 to 5

A neuronal ceroid lipofuscinosis that is characterized by lipopigment patterns with mixed combinations of 'granular,' 'curvilinear,' and 'fingerprint' profiles, progressive dementia, seizures, and progressive visual failure and has material basis in homozygous or compound heterozygous mutation in the CLN5 gene on chromosome 13q22.

Identifier: DOID:0110728
Synonyms: CLN5; CLN5-RELATED DISORDER; neuronal ceroid lipofuscinosis 5, variable age at onset; neuronal ceroid lipofuscinosis 5 variable age of onset
Parent terms: is a autosomal recessive disease; is a neuronal ceroid lipofuscinosis

Genes annotated directly (1):
- CLN5 (CLN5 lysosomal BMP synthase): confidence 5, MedlinePlus
